# MPC1

Organism: Homo sapiens
Source: Harmonizome dataset Pathway Commons Protein-Protein Interactions
Set type: interacting protein
Association: protein-protein associations from low-throughput or high-throughput protein-protein interaction data
Measurement: association by data aggregation

mitochondrial pyruvate carrier 1. The protein encoded by this gene is part of an MPC1/MPC2 heterodimer that is responsible for transporting pyruvate into mitochondria. The encoded protein is found in the inner mitochondrial membrane. Defects in this gene are a cause of mitochondrial pyruvate carrier deficiency. Several transcript variants, some protein coding and one non-protein coding, have been found for this gene. [provided by RefSeq, Aug 2012] (NCBI Entrez Gene Database, 51660)

Genes (11):
ACTC1 DLAT DLD GABARAP MAGED1 MAX MYC PDHA1 PDHB PDHX UBC

Link: http://www.ncbi.nlm.nih.gov/gene/51660
